Organism: Homo sapiens
Source: miEAA, NPInter mature

microRNAs (16):
- hsa-miR-510-5p
- hsa-miR-379-3p
- hsa-miR-513a-3p
- hsa-miR-4253
- hsa-miR-146a-3p
- hsa-miR-1266-5p
- hsa-miR-423-3p
- hsa-miR-762
- hsa-miR-302c-3p
- hsa-miR-194-5p
- hsa-miR-3144-3p
- hsa-miR-4274
- hsa-miR-499a-3p
- hsa-miR-146b-3p
- hsa-miR-922
- hsa-miR-183-3p

microRNA set: DOCK1
